microtubule organization biogenesis variant
Caenorhabditis elegans, WormBase phenotype annotations

Animals exhibit variations in the form, structure, composition or arrangement of a robust macromolecular array, composed primarily of tubulin, which forms long extended cytoskeletal elements compared to control (Wormatlas).

Identifier: WBPhenotype:0001588
Parent terms: is a cytoskeleton organization biogenesis variant
Child terms with annotated genes: microtubule nucleation variant (9); microtubule polymerization variant (11); spindle variant (272)

Genes whose perturbation gives this phenotype (35):
- air-1 (Aurora kinase): (RNAi) WBPaper00003325
- C02C6.16: (allele) WBPaper00062703
- csn-6 (COP9 signalosome complex subunit 6): (RNAi) WBPaper00005914
- dyn-1 (Dynamin): (allele) WBPaper00062703
- elc-1 (Elongin-C): (RNAi) WBPaper00026616
- evl-20 (ADP-ribosylation factor-like protein 2): (RNAi) WBPaper00005256
- goa-1 (Guanine nucleotide-binding protein G(o) subunit alpha): (RNAi) WBPaper00005827
- gpa-16 (Guanine nucleotide-binding protein alpha-16 subunit): (RNAi) WBPaper00005827
- gpb-1 (Guanine nucleotide-binding protein subunit beta-1;WD_REPEATS_REGION domain-containing protein): (RNAi) WBPaper00028423
- gsa-1 (Guanine nucleotide-binding protein G(s) subunit alpha): (RNAi) WBPaper00028423
- inx-14 (Innexin-14): (RNAi) WBPaper00028423
- inx-22 (Innexin): (RNAi) WBPaper00028423
- kin-2 (cAMP-dependent protein kinase regulatory subunit): (RNAi) WBPaper00028423
- klp-7 (Kinesin-like protein): (RNAi) WBPaper00026660
- lem-2 (LEM protein 2): (RNAi) WBPaper00046424
- mec-7 (Tubulin beta-1 chain): (allele) WBPaper00000550
- mel-26 (Protein maternal effect lethal 26;Protein roadkill): (RNAi) WBPaper00026660
- noca-1 (Non-centrosomal microtubule array protein 1): (RNAi) WBPaper00038381
- par-2 (RING-type domain-containing protein): (RNAi) WBPaper00005827
- par-3 (PDZ domain-containing protein;Partitioning defective protein 3): (RNAi) WBPaper00005827
- rab-11.1 (Ras-related protein rab-11.1): (RNAi) WBPaper00038375
- rack-1 (Small ribosomal subunit protein RACK1): (RNAi) WBPaper00038375
- spd-1 (Protein regulator of cytokinesis 1): (RNAi) WBPaper00044445
- spd-2 (Spindle-defective protein 2): (allele) WBPaper00003120
- tac-1 (Transforming acid coiled-coil-containing protein 1): (RNAi) WBPaper00006060; (RNAi) WBPaper00006061
- tbb-2 (Tubulin beta-2 chain): (RNAi) WBPaper00038375
- unc-116 (Kinesin heavy chain): (allele) WBPaper00055317
- unc-33 (Amidohydrolase-related domain-containing protein;Protein unc-33): (allele) WBPaper00055317; (allele) WB:WBVar00143034
- unc-44 (AO66 ankyrin;Ankyrin-2;Trans-sialidase;UNC-44;ZU5 domain-containing protein): (allele) WBPaper00055317
- vab-10 (Calponin-homology (CH) domain-containing protein;GAR domain-containing protein;Microtubule-actin cross-linking factor 1;Nesprin-1;Spectrin beta chain): (allele) WBPaper00040080
- wee-1.3 (Membrane-associated tyrosine- and threonine-specific cdc2-inhibitory kinase wee-1.3): (RNAi) WBPaper00028423
- Y47G6A.25 (uncharacterized protein): (RNAi) WBPaper00028423
- zen-4 (Kinesin-like protein): (allele) WBPaper00024189
- zyg-8 (Serine/threonine-protein kinase zyg-8): (RNAi) WBPaper00026660
- zyg-9 (Zygote defective protein 9): (RNAi) WBPaper00006061; (RNAi) WBPaper00038375

Further genes annotated to more specific terms (254):
emb-27, ooc-5, ima-2, ekl-1, skr-2, Y56A3A.2, mom-4, syf-1, sas-2, C17G10.13, tba-2, vrk-1, eat-3, such-1, pop-1, Y18D10A.29, nxt-1, skp-1, lmn-1, txdc-9, saps-1, let-771, npp-9, bmk-1, Y92H12A.t1,
chp-1, gip-1, knl-2, C37A5.11, rpn-9, pas-3, pfd-1, csn-3, ZK1127.5, ima-3, sart-3, rib-2, cdl-1, F54E7.9, mex-6, klp-15, rpt-6, mbk-2, src-1, dnc-2, car-1, air-2, tbg-1, K07C11.11, pck-2,
pry-1, aos-1, cct-3, lrr-1, C36E8.4, kin-19, F35A5.8, mom-1, cdc-48.3, div-1, kbp-1, bir-1, npp-1, par-5, atad-3, klp-16, cdk-4, gsk-3, spd-3, dnc-1, mei-2, tpxl-1, kxd-1, Y110A7A.9, csnk-1,
emb-8, W10C8.17, pfd-3, rab-18, klp-18, hmp-2, rfl-1, dsh-1, zyg-11, cpsf-4, emb-1, tass-1, cdc-14, smc-4, skr-1, aspm-1, dhc-1, nmy-2, gpr-1, klc-2, pfd-6, sas-1, F43G9.19, ran-3, rib-1,
cap-2, ruvb-2, imb-1, sdn-1, ptc-1, wrm-1, rfc-3, kbp-4, kbp-2, tbb-1, dsh-2, cdc-48.1, spn-4, R06B9.7, apo-2, epg-2, ect-2, cpsf-2, fzy-1, F43G9.14, F26E4.2, zyg-1, bub-3, paa-1, klp-19,
tba-1, lin-5, klc-1, cyk-3, cyb-3, AH10.10, F44A2.3, use-1, rho-1, mom-2, cdc-25.1, W03C9.5, spe-44, kca-1, mat-1, tgs-1, K08E3.11, rga-8, spd-5, ces-2, mel-28, stu-10, tbcd-1, apo-3, csn-4,
tat-5, mig-14, mis-12, lit-1, arx-1, cdc-48.2, K07C11.12, hcp-2, dlgr-1, klp-17, perm-1, C27D9.1, csn-5, ZK858.5, F58B6.11, rrf-3, hel-1, hcp-1, klp-3, tost-1, ric-8, csn-1, rpn-3, taf-5, unc-73,
T04A8.7, let-92, mom-5, top-2, pid-3, ubc-12, puf-3, knl-3, pph-4.1, ces-1, Y43F4B.11, Y95B8A.21, cmd-1, ama-1, csn-2, cls-2, mdf-2, sas-4, ify-1, let-99, F10E9.11, ubxn-2, pri-2, cyp-31A2, wdr-20,
him-10, nud-1, enpl-1, cin-4, lin-44, sur-6, dnj-11, gpr-2, K06A5.2, cgh-1, hst-1, ddx-23, dcn-1, par-4, cyk-4, eri-1, sas-6, par-6, apo-4, rnr-2, Y43F4B.12, dli-1, par-1, stu-11, mei-1,
K10D2.5, ptr-2, ppfr-1, mig-5, ran-2, ZK177.14, lin-17, T10B5.3, C33D9.13, Y66D12A.16, lis-1, cye-1, ran-1, dnj-12, cdc-42, sas-5, lpin-1, mlc-4, ooc-3, dyrb-1, rsa-1, ipla-1, apr-1, eftu-2, K08E3.13,
mes-1, hcp-4, rab-7, lat-1
